Organism: Caenorhabditis elegans
Source: WormEnrichr library Coexpression Predicted GO Biological Process 2018
Set type: genes predicted for the term from their co-expression with genes already linked to it

Genes (90):
dcr-1, orc-5, rcor-1, puf-8, sun-1, drp-1, ZK973.1, mes-4, hop-1, nasp-2, ztf-8, cku-70, pold-1, met-2, spd-2, klp-19, scc-1, isw-1, sin-3, msh-5, apc-1, lex-1, nop-1, htp-3, spd-5,
F52C6.3, drsh-1, him-1, tim-1, rad-50, spt-16, tbcd-1, K12D12.5, eri-1, icp-1, wee-1.3, nmy-2, ani-2, gon-4, npp-6, zyg-9, nos-1, usp-46, exo-1, npp-15, mcm-10, fan-1, drh-3, npp-21, dna-2,
athp-2, pash-1, mus-101, smgl-2, dscc-1, mut-7, tftc-3, T16G12.6, msh-6, smc-4, orc-1, pole-1, ctf-4, mtr-4, rod-1, msh-2, plk-1, czw-1, aspm-1, cep-1, rad-51, gon-14, him-17, hira-1, glp-1,
npp-10, ego-1, aptf-3, wrn-1, slx-1, F56D2.2, coh-4, mcm-4, gld-3, hsr-9, polq-1, aap-1, coh-3, mre-11, rcq-5

Set: telomere maintenance (GO:0000723)
